Relations of Homo sapiens EVA1A in MSigDB transcription factor motif sets, through Pathway Commons

EVA1A has its expression controlled by CEBPA; DBP; FOXA1; HNF1A; LEF1; PITX2; POU2F1; RUNX2; SPI1; ZHX2.